Organism: Homo sapiens
Source: DisGeNET, all sources
Class: Neoplastic Process

Score below 0.1, mostly text-mined (23):
BCL2, MYD88, BCL6, IRF4, MYC, PWWP3A, CCND1, TNFRSF8, CD79B, CDKN2A, IGKV@, IGLV@, IL3RA, MME, PIM1, IGKV1-5, IGKV2-29, FOXP3, PDCD1LG2, BMS1P20, MIR214, IGLL5, H3P10

Disease: Primary Cutaneous Diffuse Large B-Cell Lymphoma, Leg Type
UMLS: C1709656
